ACETYL TRIBUTYL CITRATE
Homo sapiens, DSigDB

Evidence: PubChem bioassay activity

Targets (1):
- NR1I2 (nuclear receptor subfamily 1 group I member 2): Potency 31.6228 uM
